Organism: Mus musculus
Source: Enrichr library MGI Mammalian Phenotype 2017
Set type: genes associated with a phenotype

Genes (12):
- Ccne1 (cyclin E1)
- Cdkn2a (cyclin dependent kinase inhibitor 2A)
- Flg (filaggrin)
- Ifng (interferon gamma)
- Ifngr1 (interferon gamma receptor 1)
- Oprm1 (opioid receptor, mu 1)
- Pomc (pro-opiomelanocortin-alpha)
- Ptpn6 (protein tyrosine phosphatase, non-receptor type 6)
- Rnf128 (ring finger protein 128)
- Timd4 (T cell immunoglobulin and mucin domain containing 4)
- Tnfrsf9 (tumor necrosis factor receptor superfamily, member 9)
- Trp53 (transformation related protein 53)

Gene list: MP:0009336 increased splenocyte proliferation
